Organism: Homo sapiens
Source: Enrichr library DisGeNET
Set type: genes associated with a disease
Resource: https://www.disgenet.org

Genes (69):
- MIB1 (MIB E3 ubiquitin protein ligase 1)
- PTGDS (prostaglandin D2 synthase)
- CCN1 (cellular communication network factor 1)
- BCR (BCR activator of RhoGEF and GTPase)
- RDX (radixin)
- AGAP2 (ArfGAP with GTPase domain, ankyrin repeat and PH domain 2)
- PAK1 (p21 (RAC1) activated kinase 1)
- SGK1 (serum/glucocorticoid regulated kinase 1)
- IGLV@ (immunoglobulin lambda variable cluster)
- CADM1 (cell adhesion molecule 1)
- CCN2 (cellular communication network factor 2)
- ETV5 (ETS variant transcription factor 5)
- VHL (von Hippel-Lindau tumor suppressor)
- YAP1 (Yes1 associated transcriptional regulator)
- MDM2 (MDM2 proto-oncogene)
- PXN (paxillin)
- IGLL5 (immunoglobulin lambda like polypeptide 5)
- CDKN2A (cyclin dependent kinase inhibitor 2A)
- CD44 (CD44 molecule (IN blood group))
- EZR (ezrin)
- LATS2 (large tumor suppressor kinase 2)
- HTC2 (hypertrichosis 2 (generalized, congenital))
- LRP6 (LDL receptor related protein 6)
- PPP3CA (protein phosphatase 3 catalytic subunit alpha)
- LIMK1 (LIM domain kinase 1)
- PRKAR1A (protein kinase cAMP-dependent type I regulatory subunit alpha)
- NF2 (NF2, moesin-ezrin-radixin like (MERLIN) tumor suppressor)
- EIF3C (eukaryotic translation initiation factor 3 subunit C)
- TEAD2 (TEA domain transcription factor 2)
- SEMA3F (semaphorin 3F)
- PDLIM5 (PDZ and LIM domain 5)
- DNMT1 (DNA methyltransferase 1)
- RASSF1 (Ras association domain family member 1)
- LZTR1 (leucine zipper like post translational regulator 1)
- NEFH (neurofilament heavy chain)
- SMARCB1 (SWI/SNF related BAF chromatin remodeling complex subunit B1)
- YY1AP1 (YY1 associated protein 1)
- CABIN1 (calcineurin binding protein 1)
- EGF (epidermal growth factor)
- MKI67 (marker of proliferation Ki-67)
- LIMK2 (LIM domain kinase 2)
- VEGFA (vascular endothelial growth factor A)
- MSN (moesin)
- BMS1P20 (BMS1 pseudogene 20)
- CRYBB2 (crystallin beta B2)
- TCHP (trichoplein keratin filament binding)
- TSC1 (TSC complex subunit 1)
- ATN1 (atrophin 1)
- COX8A (cytochrome c oxidase subunit 8A)
- SRSF5 (serine and arginine rich splicing factor 5)
- SIRT2 (sirtuin 2)
- MN1 (MN1 proto-oncogene, transcriptional regulator)
- SYK (spleen associated tyrosine kinase)
- MIR152 (microRNA 152)
- BAP1 (BRCA1 associated deubiquitinase 1)
- CCNA2 (cyclin A2)
- FLT1 (fms related receptor tyrosine kinase 1)
- MIR296 (microRNA 296)
- HARS1 (histidyl-tRNA synthetase 1)
- EPB41L3 (erythrocyte membrane protein band 4.1 like 3)
- POSTN (periostin)
- RAC1 (Rac family small GTPase 1)
- HGS (hepatocyte growth factor-regulated tyrosine kinase substrate)
- BRCA1 (BRCA1 DNA repair associated)
- LIF (LIF interleukin 6 family cytokine)
- MEN1 (menin 1)
- NF1 (neurofibromin 1)
- TP53 (tumor protein p53)
- TIMP3 (TIMP metallopeptidase inhibitor 3)

Gene list: Neurofibromatosis 2
